Organism: Homo sapiens
Source: Probes & Drugs

Targets (14):
- EGFR (epidermal growth factor receptor): biochemical pActivity 6.42
- ERN1 (endoplasmic reticulum to nucleus signaling 1): biochemical pActivity 5.87
- GAK (cyclin G associated kinase): biochemical pActivity 6.81
- LIMK1 (LIM domain kinase 1): biochemical pActivity 5.66
- LIMK2 (LIM domain kinase 2): biochemical pActivity 5.74
- MAPK1 (mitogen-activated protein kinase 1): biochemical pActivity 5.91
- MAPK10 (mitogen-activated protein kinase 10): biochemical pActivity 6.0; cellular pActivity 6.7
- MAPK14 (mitogen-activated protein kinase 14): biochemical pActivity 5.47
- MAPK3 (mitogen-activated protein kinase 3): biochemical pActivity 6.32
- MAPK8 (mitogen-activated protein kinase 8): inhibitor, modulator; biochemical pActivity 7.21; cellular pActivity 6.35; drug target
- MAPK9 (mitogen-activated protein kinase 9): biochemical pActivity 6.0; cellular pActivity 6.7
- MAPKAPK2 (MAPK activated protein kinase 2): biochemical pActivity 6.03
- MYLK (myosin light chain kinase): biochemical pActivity 5.58
- SIK3 (SIK family kinase 3): biochemical pActivity 5.53

Compound: TANZISERTIB
